# mitotic cytokinesis, division site positioning

Organism: Candida dubliniensis CD36
Source: Gene Ontology annotations
Aspect: biological process
Evidence codes: IEA electronic annotation

The process in which a contractile ring is positioned in a specific location during the mitotic cell cycle. This process is critical for both for both symmetric and asymmetric cell divisions.

Genes annotated directly (2):
- KIN2 (serine/threonine protein kinase): acts upstream of or within, IEA
- TUB4 (gamma-tubulin): acts upstream of or within, IEA

Identifier: GO:1902408
Synonyms: mitotic cytokinesis, site selection
Parent terms: is a cytokinesis, division site positioning; is a mitotic cytokinetic process
